Phenotype: elongated actin filaments
Species: Schizosaccharomyces pombe
Database: PomBase single-locus phenotype annotations
Description: A physical cellular phenotype observed in the vegetative growth phase of the life cycle in which cells form actin filaments that are longer than normal.
Identifier: FYPO:0001881
Synonyms: elongated actin filaments during mitotic cell cycle; elongated actin filaments during vegetative growth; increased actin filament length during vegetative growth; long actin filaments during vegetative growth
Parent terms: is a abnormal actin cytoskeleton morphology during vegetative growth

Genes whose perturbation gives this phenotype (2):
- adf1 (cofilin): adf1-M3 (amino_acid_mutation, Not assayed or wild type, microscopy) PMID:34613787
- rga2 (putative Rho-type GTPase-activating protein Rga2): rga2delta (deletion, microscopy) PMID:18793338
